Organism: Candidozyma auris
Source: Gene Ontology annotations
Aspect: molecular function
Evidence codes: IEA electronic annotation

Genes annotated directly: enables, IEA (49):
CJI97_002402 B9J08_001740 CJI97_005255 B9J08_001883 CJI97_003701 CJI97_005716 B9J08_004501 CJI97_001301 B9J08_000976 CJI97_001033 B9J08_001304 B9J08_001945 B9J08_000261 B9J08_001598 B9J08_001013 CJI97_004796 B9J08_003641 CJI97_001712 CJI97_000583 CJI97_002682 CJI97_003892 CJI97_001325 B9J08_004656 B9J08_001281 B9J08_002780
B9J08_000581 CJI97_001885 CJI97_000262 B9J08_002011 B9J08_001741 CJI97_002606 CJI97_003626 B9J08_005171 B9J08_003553 CJI97_003716 CJI97_000508 CJI97_002401 CJI97_002202 CJI97_001239 B9J08_003628 CJI97_000995 B9J08_000507 B9J08_000613 B9J08_005440 B9J08_003819 CJI97_004951 CJI97_002835 B9J08_003709 CJI97_002544

Further genes annotated to more specific terms (7):
B9J08_005022 B9J08_004666 B9J08_005061 B9J08_001365 B9J08_000127 B9J08_004263 B9J08_002089

GO term: flavin adenine dinucleotide binding
Binding to FAD, flavin-adenine dinucleotide, the coenzyme or the prosthetic group of various flavoprotein oxidoreductase enzymes, in either the oxidized form, FAD, or the reduced form, FADH2.
Identifier: GO:0050660
Synonyms: FAD or FADH2 binding; flavine-adenine dinucleotide binding
Parent terms: is a nucleotide binding; is a anion binding
Child terms with annotated genes: FAD binding (12)
